Organism: Homo sapiens
Source: GeneSigDB
Tissue: Liver
Study organism: Human
Platform: affy_U133Plus2
Source paper: PMID 20096135, Table11

Genes (18):
MME, EPHA5, COL4A4, SALL1, COL4A6, NLGN4Y, MYCT1, FGFR2, MYOZ2, SPOCK3, S100A4, NEFL, FGF13, MFAP4, RSPO3, FBN2, ITGBL1, COL14A1

Signature: Liver_Utispan10_39genes
Table 1 List of top 20 common up-regulated genes and top 20 common down-regulated genes. Only those having transcripts  not EST or clones in cDNA library are listed. P = presence to detectable intensity
